Gene list: Variola virus hypothetical protein (gene: B15R)
Species: Homo sapiens
Database: Enrichr library Virus-Host PPI P-HIPSTer 2020
Set type: human proteins that interact, or are predicted to interact, with a virus or viral protein
Resource: http://phipster.org/

Genes (15):
- ATM (ATM serine/threonine kinase)
- B2M (beta-2-microglobulin)
- CD8A (CD8 subunit alpha)
- EZR (ezrin)
- LILRB2 (leukocyte immunoglobulin like receptor B2)
- MSN (moesin)
- TUBA1A (tubulin alpha 1a)
- TUBA1B (tubulin alpha 1b)
- TUBA1C (tubulin alpha 1c)
- TUBA3C (tubulin alpha 3c)
- TUBA3E (tubulin alpha 3e)
- TUBA4A (tubulin alpha 4a)
- TUBB (tubulin beta class I)
- TUBB4B (tubulin beta 4B class IVb)
- VCAM1 (vascular cell adhesion molecule 1)
